Phenotype: renal glomerulus fibrosis
Species: Rattus norvegicus
Database: Rat Genome Database, Mammalian Phenotype annotations
Description: formation of fibrous tissue in the renal glomerulus as a result of repair or a reactive process
Identifier: MP:0011377
Synonyms: fibrotic glomerular capillaries; fibrotic glomeruli; kidney glomerular fibrosis; kidney glomerulus fibrosis; renal glomerular fibrosis
Parent terms: is a renal fibrosis; is a abnormal renal glomerulus morphology

Genes whose perturbation gives this phenotype (3):
- Sod3 (superoxide dismutase 3): PMID:31972339
- Col4a5 (collagen type IV alpha 5 chain): PMID:34675305
- Lepr (leptin receptor): PMID:11500530
